diaminopimelate decarboxylase activity
Escherichia coli K-12, Gene Ontology annotations

Catalysis of the reaction: meso-2,6-diaminopimelate + H+ = L-lysine + CO2.

Identifier: GO:0008836
Parent terms: is a carboxy-lyase activity
Aspect: molecular function
Evidence codes: EXP inferred from experiment; IBA biological aspect of ancestor; IDA direct assay; IEA electronic annotation

Genes annotated directly (1):
- lysA (diaminopimelate decarboxylase): enables, IDA PMID:10625645; EXP PMID:11856852; IDA PMID:14343156; EXP PMID:18508763; 2 more
